# dof42 binding targets

Organism: Arabidopsis thaliana
Source: Plant Cistrome DAP-seq (O'Malley et al. 2016)
Assay: DAP-seq on native, methylated leaf genomic DNA
Peaks: 801
Target rule: peak summit from 1,000 bp upstream to 200 bp downstream of the gene start

Genes with a peak near their start (358):
mSFC1, AT3G15430, AT4G20430, AT1G77060, AT1G21740, AT1G20530, AT1G06360, PHB7, UMAMIT8, TAPX, ENODL16, AT4G19530, GSL12, AT2G01023, GSTU3, AT3G24700, STP14, AT2G43420, AT2G32785, AT3G05220, AT1G32090, AT2G41800, EMB3011, AT4G26660, AT2G30840,
AT2G18590, AGF2, AT3G56760, SPPL3, AT1G66760, AT1G10020, AT1G77220, NIK3, AT3G27150, AT5G10830, AT1G13670, IDD16, CRK10, AT2G38510, AT1G62250, AT1G06340, HSC70-1, AT3G02910, LSM6A, AT1G78890, MBD9, AT1G69250, AT4G18520, AT1G09880, STP6,
AT5G47610, AT4G27560, JAZ11, AT3G01060, SDR1, UGT78D3, SKS1, ZR3, AT2G25565, AT3G22090, CB5-C, SKIP, AT5G22930, IDD7, AT1G32030, OEP7, AT5G24220, GID1C, APS2, AT1G49170, AT1G71700, AT1G48540, AT5G04550, AT2G25070, AT5G65170,
AT1G29952, AT3G19100, AT3G50650, AT3G50808, AT-P4H-1, AT1G03040, AT3G56370, AT2G28870, AT2G22050, AT2G30850, AT3G45248, AT2G19710, ABCB12, ATMPK13, AT2G31480, AT2G35820, AT1G80220, D27, GSTL1, CYCD3;2, AGD6, AT5G48640, AT5G03870, AT1G64355, AT5G10820,
AT2G19572, AT1G68920, TT16, PUX5, AT4G30020, SVL2, AT5G38760, CDF2, CNGC8, AT1G57610, MYB59, AT5G64341, AT1G06060, AT1G70782, GAE4, AT3G19085, AT5G41100, ROS4, AT3G53590, AT2G27310, DCP5, AT5G18260, RIP1, AT1G69572, JAL34,
IAGLU, AT5G27690, BRL1, AT5G46910, ATDAD1, AT5G49015, CKX6, AT5G48650, SRS5, DBP1, AT5G62576, CP5, FZR2, AT3G13800, AT1G70150, ATHB-15, AT1G80245, AT5G41620, AT3G09310, AT5G05240, AT1G06840, SFR2, KAN2, AT3G12180, AT3G28620,
ATO, AT4G33160, AT1G71695, AT1G78250, AT1G49470, AT1G43810, AT2G30160, AT1G64180, NPGR2, AT1G02060, ROXY1, AT4G30350, AT1G13380, AT1G06050, AT3G13480, SRF7, AT3G46190, AT1G43000, LST8-2, AT1G07700, CYP715A1, CML42, AT1G20823, RABA1i, AT4G18930,
SARD1, FAB1C, AT5G50860, NUDX27, AT1G03730, SAC51, AGL65, LPP3, COL9, AT3G22970, AT5G10278, ARFB1A, AT4G37660, AT5G51570, AT1G20800, AT5G57130, MOS11, AT1G69420, GRF5, AT1G51355, SECA2, EXPA14, AT2G19700, AT5G50150, IDD1,
AT5G55507, AGL90, AT3G25200, AT2G22482, AT3G32160, CYP71B12, AT3G59580, AT5G25590, AT1G54310, AT1G07850, AT2G34110, CRF6, CYCB2;4, UBP1, HA11, XPO1B, AT5G39480, Hop3, EBS3, PIP5K9, CLPB2, AT5G01720, SKIP5, AT2G36340, AT3G08620,
MIR166e, AT3G45390, AT5G64342, AT1G03050, AT3G41761, AT5G62080, AT3G50350, AT4G12405, AT3G15420, NKS1, AT1G17340, AT3G22080, AT1G70990, AT5G40720, AT3G21710, AT5G18980, HDG7, AGL62, PEPC1, RKD5, PTL, AT1G08315, APC2, AT3G51290, AT1G18090,
AT4G35589, AT3G44960, AT5G11130, CRCK2, AT3G03770, UGE3, AT1G29950, AT3G62270, SFH3, AT5G64343, AT1G21830, AT5G07940, NRPB3, NF-YA6, AT1G59850, ATCRT1, AT5G53020, DGR1, AT2G24230, AT5G10290, AT1G21660, AT1G21835, AT3G16230, SP1L2, GSTU23,
AT3G18640, AT1G29951, AT4G23040, AT1G78882, FRS9, AT3G06620, AT5G06330, RHB1A, AT1G54460, AT5G67000, AT1G48530, AT1G18745, AT5G58950, ECA2, AT5G62660, AT4G12790, AT2G28140, MES5, AT3G51710, ARK3, AT1G13195, AT5G13370, CIL, ARR11, HDG1,
AT5G28920, AT5G52660, FRS4, AT3G10040, AT3G48208, AT1G19930, AT1G70780, GBF6, AT1G10095, AT4G27435, SP1L4, AT2G19310, VGDH2, SYP112, AT3G07090, AT4G15420, AT1G78880, AT1G77480, LOX4, FH8, HISN6B, AT5G65490, AT3G03100, AT1G16680, MYB100,
AT1G44120, AT5G50780, AT3G08610, AT3G44955, AT5G15640, AGL33, AT3G42940, ETO1, AT1G20810, AT1G65710, AT1G21651, MAKR5, AT2G24700, AT5G25410, AT4G23370, AT3G59765, AT1G16500, AT5G57840, AT2G38680, AT5G07410, AT3G22968, AT3G10760, AT5G38212, AT2G39300, AT1G69580,
CDPK9, AT1G53282, AT3G07870, RRP41, AT4G34588, AT3G46700, AT1G24210, AT2G31490

Family: C2C2dof
GEO sample: GSM1925200
